CCA tRNA nucleotidyltransferase activity
Mus musculus, Gene Ontology annotations

Catalysis of the reaction: a tRNA precursor + ATP + 2 CTP = a tRNA with a 3' CCA end + 3 diphosphate.

Identifier: GO:0004810
Parent terms: is a cytidylyltransferase activity; is a catalytic activity, acting on a tRNA
Aspect: molecular function
Evidence codes: IEA electronic annotation; ISO sequence orthology; ISS sequence or structural similarity

Genes annotated directly (1):
- Trnt1 (tRNA nucleotidyl transferase, CCA-adding, 1): enables, IEA; ISS; ISO; ISO PMID:11504732
